Rab protein signal transduction (GO:0032482)
Caenorhabditis elegans, WormEnrichr library GO Biological Process 2018

Set type: genes annotated to a Gene Ontology biological process

Genes (31):
aex-6 C52B11.5 C56E6.2 glo-1 rab-1 rab-10 rab-11.1 rab-11.2 rab-14 rab-18 rab-19 rab-21 rab-28 rab-3 rab-30 rab-33 rab-35 rab-37 rab-39 rab-5 rab-6.1 rab-6.2 rab-7 rab-8 rabr-1
rabr-2 rabr-3 rabr-4 rsef-1 unc-108 Y71F9AR.2
